Ferroptosis drivers, FerrDb: gene and evidence
Organism: Homo sapiens

MTDH: Can enhance sensitivity to inducers of ferroptosis. Enhances the vulnerability of cancer cells to ferroptosis [MTDH inhibits Cysteine, Cystein inhibits Ferroptosis, MTDH inhibits SLC3A2, SLC3A2 inhibits Ferroptosis, MTDH inhibits GPX4, GPX4 inhibits Ferroptosis, MTDH inhibits GSH, GSH inhibits Ferroptosis, MTDH promotes Glutamate, Glutamate promotes Ferroptosis; validated; PMID 31527591]
IDH1: Deletion of the mutant IDH1 allele or pharmacological inhibition of mutant IDH1 confers resistance to erastin-induced ferroptosis. Ectopic expression of mutant IDH1 promotes ferroptosis [IDH1 inhibits GPX4, GPX4 inhibits Lipid ROS, Lipid ROS promotes Ferroptosis, IDH1 inhibits GSH, GSH inhibits Ferroptosis; validated; PMID 31591388] IDH1 mutation promoted erastin-induced ferroptosis in cholangiocarcinoma RBE cell line [IDH1 promotes Ferroptosis; validated; PMID 35600114] IDH1 Promotes Foam Cell Formation by Aggravating Macrophage Ferroptosis [IDH1 inhibits NRF2, NRF2 inhibits Ferroptosis; validated; PMID 36290297] IDH1-R132H mutation aggravated cisplatin-induced oxidative stress and proximal tubular epithelial cell ferroptosis [IDH1 promotes Ferroptosis; validated; PMID 39306640]
SIRT1: Knockout partially mitigates ferroptosis [SIRT1 promotes Ferroptosis; predicted; PMID 31610175] Histone deacetylase SIRT1 gene silencing or pharmacological inhibition by EX-527 suppressed EMT and consequently decreased ferroptosis, whereas SIRT inducers, resveratrol and SRT1720, increased ferroptosis [SIRT1 promotes EMT, EMT promotes Ferroptosis; validated; PMID 32896720] Intestinal SIRT1 Deficiency Inhibits Hepatic Ferroptosis in Ethanol-Administrated Mice [SIRT1 promotes Fe/Fe2, Fe/Fe2 promotes Ferroptosis, SIRT1 inhibits GSH, GSH inhibits Ferroptosis, SIRT1 promotes Lipid ROS, Lipid ROS promotes Ferroptosis, SIRT1 inhibits NADP+/NADPH, NADP+/NADPH inhibits Ferroptosis; validated; PMID 31610175] Thus, SIRT1 promoted glioma cell ferroptosis by inducting ATF3 activation [SIRT1 promotes ATF3, ATF3 promotes Ferroptosis; validated; PMID 38181705]
FBXW7: FBXW7 plasmid induces ferroptosis [FBXW7 promotes Ferroptosis; deduced; PMID 31679460] Results revealed that FBW7 regulated lipid peroxidation and promoted ferroptosis, a non-apoptotic form of cell death [FBXW7 inhibits (NR4A1/SCD1), (NR4A1/SCD1) promotes SCD1, SCD1 inhibits Ferroptosis; validated; PMID 33271455]
PANX1: Deletion protects against ferroptotic cell death. Silenced Panx1 expression significantly attenuated ferroptotic lipid peroxidation and iron accumulation induced by the ferroptosis inducer erastin [PANX1 inhibits HMOX1, HMOX1 inhibits Ferroptosis, PANX1 promotes MAPK/ERK, MAPK/ERK promotes Ferroptinophagy, Ferroptinophagy promotes Ferroptosis; validated; PMID 31694915] Panx1 and TLR4 are suggested to induce ferroptosis in PE via SLC7A11-mediated signaling pathways, offering a novel perspective on PE pathogenesis and novel diagnostic tools for PE [Panx1 inhibits SLC7A11, SLC7A11 inhibits Ferroptosis; validated; PMID 35325354]
DNAJB6: Promotes ferroptosis in esophageal squamous cell carcinoma [DNAJB6 inhibits GPX4, GPX4 inhibits Ferroptosis; predicted; PMID 31701262] DNAJB6 Promotes Ferroptosis in Esophageal Squamous Cell Carcinoma [DNAJB6a promotes Lipid ROS, Lipid ROS promotes Ferroptosis, DNAJB6a inhibits GSH, GSH inhibits Ferroptosis, DNAJB6a inhibits GPX4, GPX4 inhibits Ferroptosis; validated; PMID 31701262]
BACH1: Promotes ferroptosis by repressing the transcription of a subset of the erastin-induced protective genes [BACH1 promotes Lipid ROS, Lipid ROS promotes Ferroptosis; validated; PMID 31740582] These results showed that BACH1 promoted ferroptosis in MEFs [BACH1 inhibits Gclm, Gclm promotes GSH, GSH inhibits Ferroptosis, BACH1 inhibits Src7a11, Src7a11 promotes GSH, GSH inhibits Ferroptosis, BACH1 inhibits Fth1, Fth1 inhibits Fe2, Fe2 promotes Ferroptosis, BACH1 inhibits Ftl1, Ftl1 inhibits Fe2, Fe2 promotes Ferroptosis, BACH1 inhibits Slc40a1, Slc40a1 inhibits Fe2, Fe2 promotes Ferroptosis; validated; PMID 31740582] Meanwhile, Bach1 overexpression increased ferroptosis sensitivity in glioma cells [BACH1 promotes Ferroptosis; validated; PMID 36181980] BACH1 silencing increases ferroportin expression and protects against ferroptosis [BACH1 inhibits SLC40A1, SLC40A1 inhibits Ferroptosis; validated; PMID 35853860] BACH1 induces ferroptosis in ESCC cells [BACH1 inhibits SCD1, SCD1 inhibits Ferroptosis; validated; PMID 36670112] Re-expression of BACH1 induces ferroptosis [BACH1 inhibits FSP1, FSP1 inhibits Ferroptosis; validated; PMID 37094356] BACH1 encourages ferroptosis by activating KDM4C-mediated COX2 demethylation after cerebral ischemia-reperfusion injury [BACH1 promotes KDM4C, KDM4C promotes COX2, COX2 promotes Ferroptosis; validated; PMID 37161649] Deletion of BACH1 alleviates ferroptosis and protects against LPS-triggered acute lung injury by activating Nrf2/HO-1 signaling pathway [BACH1 inhibits (Nrf2/HO-1), (Nrf2/HO-1) inhibits Ferroptosis; validated; PMID 36621150] Overall, these findings elucidate that the overexpression of BACH1 favors the ferroptosis and inflammation by transcriptionally inhibiting HSBP1, thereby exacerbating SAP progression [BACH1 inhibits HSBP1, HSBP1 inhibits Ferroptosis; validated; PMID 39285641]
LONP1: Inhibition of LONP1 negatively regulates erastin-induced cell death [LONP1 inhibits Nrf2/Keap1 pathway, Nrf2/Keap1 pathway inhibits Ferroptosis, LONP1 inhibits GPX4, GPX4 inhibits Ferroptosis; validated; PMID 31822343] Inhibition of LONP1 protects against erastin-induced ferroptosis in Pancreatic ductal adenocarcinoma PANC1 cells [LONP1 inhibits GPX4, GPX4 inhibits Ferroptosis, LONP1 promotes ACSL4, ACSL4 promotes Ferroptosis, LONP1 inhibits GSH, GSH inhibits Ferroptosis, LONP1 promotes MDA, MDA promotes Ferroptosis, LONP1 inhibits Nrf2, Nrf2 promotes GPX4, GPX4 inhibits Lipid ROS, Lipid ROS promotes Ferroptosis; validated; PMID 31822343]
CD82: This study identified that the high expression of the KAI1 gene promoted the occurrence of ferroptosis in PC cells through its extensive effect on FPN and GPX4 [KAI1 promotes Ferroptosis; validated; PMID 33655331]
IL1B: We observed that both IL-1β and FAC induced reactive oxygen species (ROS), and lipid ROS accumulation and ferroptosis related protein expression changes in chondrocytes. Ferrostatin-1, a ferroptosis specific inhibitor, attenuated the cytotoxicity, ROS and lipid-ROS accumulation and ferroptosis related protein expression changes induced by IL-1β and FAC and facilitated the activation of Nrf2 antioxidant system [IL1B promotes ROS, ROS promotes Ferroptosis; validated; PMID 33376672]
CTSB: Cathepsin B is an executioner of ferroptosis [CTSB promotes Ferroptosis; validated; PMID 33340545] Mechanistically, nuclear CTSB accumulation causes DNA damage and subsequent activation of the stimulator of interferon response CGAMP interactor 1 (STING1/STING)-dependent DNA sensor pathway, which ultimately leads to autophagy-dependent ferroptosis [CTSB promotes DNA damage, DNA damage promotes DNA sensor pathway, DNA sensor pathway promotes Ferroptosis; deduced; PMID 33268027]
POR: The oxidoreductases POR and CYB5R1 are required for ferroptosis. Knockdown of POR in vivo protects ConA-induced ferroptotic liver damage [POR promotes hydrogen peroxide, hydrogen peroxide promotes PUFA peroxidation, PUFA peroxidation promotes Ferroptosis; validated; PMID 33321093] These data indicate that POR is a key enzyme involved in the execution of ML210/RSL3-induced ferroptotic cell death in melanoma and ccRCC cells [POR promotes Lipid ROS, Lipid ROS promotes Ferroptosis; validated; PMID 32080622]
CYB5R1: The oxidoreductases POR and CYB5R1 are required for ferroptosis. Genetic knockout of POR and CYB5R1 decreases cellular hydrogen peroxide generation, preventing lipid peroxidation and ferroptosis [CYB5R1 promotes hydrogen peroxide, hydrogen peroxide promotes PUFA peroxidation, PUFA peroxidation promotes Ferroptosis; validated; PMID 33321093]
ELOVL5: Biochemical and lipidomics analyses support the hypothesis that ELOVL5 and FADS1 are required to maintain intracellular levels of AA and AdA and promote ferroptosis [ELOVL5 promotes Arachidonic acid, Arachidonic acid promotes Ferroptosis; validated; PMID 33288688]
FADS1: Biochemical and lipidomics analyses support the hypothesis that ELOVL5 and FADS1 are required to maintain intracellular levels of AA and AdA and promote ferroptosis [FADS1 promotes Arachidonic acid, Arachidonic acid promotes Ferroptosis; validated; PMID 33288688] Inhibiting FADS1 significantly suppressed RPE cell ferroptosis in vitro and in vivo [FADS1 promotes Ferroptosis; validated; PMID 39736411]
PTEN: Notably, we found that cancer cells carrying PIK3CA activating mutation or PTEN deletion appeared to be more resistant to RSL3. These mutations lead to the activation of the oncogenic PI3K-AKT signaling pathway. Therefore, sustained activation of the PI3K-AKT-mTOR pathway protects cancer cells from ferroptotic cell death [PTEN inhibits PI3K-AKT pathway, PI3K-AKT pathway inhibits Ferroptosis; deduced; PMID 33229547] These results indicated that PTEN could promote ferroptosis by regulating related molecules [PTEN promotes Ferroptosis; validated; PMID 38124152] PTEN loss desensitizes cells to ferroptosis induction by erastin and cystine deprivation [PTEN inhibits AKT, AKT inhibits GSK3β, GSK3β inhibits Nrf2, Nrf2 promotes xCT, xCT inhibits Ferroptosis; validated; PMID 37210723] Finally, blocking Pten or activating mTOR also prevented the I/R-induced ferroptosis (Figure 5H,I) and tissue injury (Figure 5J–M) in the murine liver [PTEN inhibits mTOR, mTOR promotes Srebp1, Srebp1 promotes Me1, Me1 inhibits Ferroptosis; validated; PMID 36840630] The loss of PTEN could potentially inhibit ferroptosis in colorectal cancer cells through an increase in GSH levels as well as an upregulation of GPX4 expression [PTEN promotes Ferroptosis; validated; PMID 39408679]
NR1D1: Targeted inhibition of Rev-erb-α/β limits ferroptosis to ameliorate folic acid-induced AKI in mice [(NR1D1/RORE) inhibits SLC7A11, SLC7A11 inhibits Ferroptosis, (NR1D1/RORE) inhibits HO1, HO1 inhibits Ferroptosis; deduced; PMID 33068011] Kidney-specific loss of Rev-erbα attenuates AAI-induced ferroptosis and renal injury in mice [NR1D1 inhibits GPX4, GPX4 inhibits Ferroptosis; validated; PMID 34673015] Rev-erbα/β is a nuclear transcriptional repressor that promotes ferroptosis by negatively regulating the expression of intracellular Slc7a11 and HO-1 proteins [NR1D1 inhibits SLC7A11, SLC7A11 inhibits Ferroptosis; validated; PMID 35845882]
NR1D2: Targeted inhibition of Rev-erb-α/β limits ferroptosis to ameliorate folic acid-induced AKI in mice [(NR1D2/RORE) inhibits SLC7A11, SLC7A11 inhibits Ferroptosis, (NR1D2/RORE) inhibits HO1, HO1 inhibits Ferroptosis; deduced; PMID 33068011] Rev-erbα/β is a nuclear transcriptional repressor that promotes ferroptosis by negatively regulating the expression of intracellular Slc7a11 and HO-1 proteins [NR1D2 inhibits HO-1, HO-1 inhibits Ferroptosis; validated; PMID 35845882]
TBK1: hTBK1-c.978T>A mutation significantly inhibited the proliferation of NSC-34 cells via inducing cell ferroptosis, while the effect of TBK1 mutation was notably reversed by Ferrostatin-1 or p62 siRNA [TBK1-c.978T>A promotes KEAP1, KEAP1 promotes Ferroptosis; validated; PMID 33312375]
IL6: IL-6 exposure caused cartilage cell ferroptosis by inducing cellular oxidative stress and disturbing iron homeostasis. Overexpressing miR-10a-5p suppressed IL-6R expression, and partially abolished IL-6-induced ferroptosis [IL-6 inhibits miR-10a-5p, miR-10a-5p inhibits IL-6R, IL-6R promotes Ferroptosis; validated; PMID 33166496] Interleukin-6 promotes ferroptosis in bronchial epithelial cells by inducing reactive oxygen species-dependent lipid peroxidation and disrupting iron homeostasis [IL6 promotes Lipid ROS, Lipid ROS promotes Ferroptosis, IL6 promotes Fe2, Fe2 promotes Ferroptosis; validated; PMID 34402724] IL-6 sensitizes synovial fibroblasts to ferroptosis by increasing cellular free iron contents but has no effect on cellular GSH [IL-6 inhibits SLC40A1, SLC40A1 inhibits Ferroptosis; validated; PMID 35115492] IL6 Derived from Macrophages under Intermittent Hypoxia Exacerbates NAFLD by Promoting Ferroptosis via MARCH3‐Led Ubiquitylation of GPX4 [IL6 promotes MARCH3, MARCH3 promotes Ferroptosis; validated; PMID 39229924]
USP7: USP7 promotes ferroptosis in the I/R-treated hearts via activation of p53/TfR1 pathway [USP7 promotes p53/TfR1, p53/TfR1 promotes Ferroptosis; validated; PMID 33157209] USP7 upregulated by TGF-β1 promotes ferroptosis via inhibiting LATS1-YAP axis in sepsis-induced acute lung injury [USP7 promotes LATS1/2, LATS1/2 inhibits YAP, YAP promotes GPX4, GPX4 inhibits Ferroptosis, USP7 promotes LATS1/2, LATS1/2 inhibits YAP, YAP promotes SLC7A11, SLC7A11 inhibits Ferroptosis; validated; PMID 38966570]
miR-182-5p: In conclusion, we demonstrated that I/R induced upregulation of miR-182-5p and miR-378a-3p, leading to activation of ferroptosis in renal injury through downregulation of GPX4 and SLC7A11 [miR-182-5p inhibits GPX4, GPX4 inhibits Ferroptosis; validated; PMID 33116120]
miR-378a-3p: In conclusion, we demonstrated that I/R induced upregulation of miR-182-5p and miR-378a-3p, leading to activation of ferroptosis in renal injury through downregulation of GPX4 and SLC7A11 [miR-378a-3p inhibits SLC7A11, SLC7A11 inhibits Ferroptosis; validated; PMID 33116120]
ATF4: We identify ATF4 as differentially expressed in P47 and S47 cells and show that ATF4 can reverse the redox status and rescue metabolism of S47 cells, as well as increase sensitivity to ferroptosis [ATF4 promotes Ferroptosis; validated; PMID 33055209]
AQP3: Further, we observed that aquaporin (AQP) 3, 5, and 8 bind nicotinamide-adenine dinucleotide phosphate oxidase 2 and regulate the permeability of extracellular H2O2, thereby contributing to ferroptosis [(AQP3/NOX2) promotes H2O2, H2O2 promotes Ferroptosis; deduced; PMID 33017631]
